Organism: Homo sapiens
Source: miEAA, HMDD precursor

microRNAs (1):
hsa-mir-200c

microRNA set: Uterine Carcinosarcoma
